Phenotype: resistance to chemicals: decreased (putrescine)
Species: Nakaseomyces glabratus CBS 138
Database: Candida Genome Database phenotype annotations
Parent terms: is a resistance to chemicals: decreased

Genes whose perturbation gives this phenotype (1):
- TPO3: null, haploid, classical genetics PMID:24576949
